Organism: Saccharomyces cerevisiae S288C
Source: Saccharomyces Genome Database phenotype annotations

Genes whose perturbation gives this phenotype (2):
- TRK1 (Trk1p): null, classical genetics, decreased potassium efflux PMID:12535075
- QDR2 (cation transporter): null, classical genetics PMID:17189489

Phenotype: small molecule transport: decreased (potassium(1+))
Parent terms: is a small molecule transport: decreased
